# larynx specific

Organism: Homo sapiens
Source: miEAA, isomiRdb Tissue specific mature

microRNAs (5):
hsa-miR-146a-5p, hsa-miR-21-3p, hsa-miR-577, hsa-miR-921, hsa-miR-9985
